Predominantly lower limb lymphedema
Homo sapiens, Human Phenotype Ontology gene annotations

Localized fluid retention and tissue swelling caused by a compromised lymphatic system, affecting mainly the legs.

Identifier: HP:0003550
Parent terms: is a Lymphedema

Genes with this phenotype in their diseases (7):
- FOXC2 (forkhead box C2): lymphedema-distichiasis syndrome (OMIM:153400); Lymphedema-distichiasis syndrome (ORPHA:33001, very frequent)
- SOX18 (SRY-box transcription factor 18): hypotrichosis-lymphedema-telangiectasia syndrome (OMIM:607823, 3/4); Hypotrichosis-lymphedema-telangiectasia-renal defect syndrome (ORPHA:69735, very frequent)
- DNMT1 (DNA methyltransferase 1): Autosomal dominant cerebellar ataxia-deafness-narcolepsy syndrome (ORPHA:314404, occasional); autosomal dominant cerebellar ataxia, deafness and narcolepsy (OMIM:604121, 2/4)
- EPHB4 (EPH receptor B4): Meige disease (ORPHA:90186, frequent)
- CELSR1 (cadherin EGF LAG seven-pass G-type receptor 1): yellow nail syndrome (OMIM:153300); lymphatic malformation 9 (OMIM:619319, 2/2)
- FLT4 (fms related receptor tyrosine kinase 4): lymphatic malformation 1 (OMIM:153100, 64/71); Milroy disease (ORPHA:79452, frequent)
- GJC2 (gap junction protein gamma 2): GJC2-related late-onset primary lymphedema (ORPHA:568051, frequent)
